# CEBPG (CCAAT enhancer binding protein gamma)

Organism: Homo sapiens
Source: ChEA3 tissue library, liver
Content: genes co-expressed with the factor in samples of this tissue

Co-expressed genes (300):
HSPA9, PTP4A1, KIF21A, MAPK6, ARL5B, GFPT1, ERP44, SPSB1, GOLPH3, LNX2, ARFGAP3, FGB, SLC39A14, FAM47E-STBD1, EIF2S2, TMEM41B, TMED5, AQP3, TRIB3, OSBPL9, OCLN, SNTB1, SRPRB, FGA, ZDHHC9,
IBTK, ADM2, XBP1, DDIT3, AJUBA, PLPP6, CYP2R1, C5, MAN2A1, SURF4, CASK, FAM107B, PVR, MAPK4, KLB, SEC24A, PGM3, DNAJC3, MKX, IDH1, LGR4, FZD5, TXNDC11, LPGAT1, INHBE,
PDIA5, ABHD3, ALPK3, SGPP1, PKP2, ARHGEF35, DCPH1, SEC63, RPRD1B, CLGN, F2RL1, PLEKHA1, SESN2, MSMO1, ALG2, TMED2, TP53INP1, FGG, PAG1, ARRDC4, TXNDC12, UBXN4, ATAD1, DLAT, LBP,
UFM1, FGF21, KPNA3, IDH3A, SERPINA1, RHPN2, AFP, NARS1, SHMT2, UBE4A, GYG2, STX3, DPAGT1, VPS37A, LONRF3, GPC6, TIMM10B, CXADR, MID2, UGDH, PRDX4, DNAJB11, TCAF1, PSEN1, CYP51A1,
FADS1, GPC3, SPINK1, MAN1A1, PACSIN2, SARS1, F11R, SLCO4C1, PLS3, WWC2, AFDN, RP11-366M4.14, TRIM24, STT3A, EIF3J, CLDN6, RNF128, CLDN12, TM9SF2, GOLM1, TDP2, TFG, SERP1, IL13RA1, RPN1,
AK4, CREB3L3, NRBF2, ATF5, UNC93A, RAD23B, SLC22A15, ELMOD2, DENND10, SERPINA3, BMP2, TMEM33, TCEA1, SLC35C1, SLC36A4, HMGCR, CNOT11, LPCAT3, FLRT3, CDH2, PDIA3, SNX14, CYP3A7, DHRS7, PWWP3B,
ADGRD1, RHOU, PCDHA12, DUSP3, CHUK, HMGCS1, GRIA3, USO1, DHX32, NEU1, ARL1, SRSF12, ACSL3, GARS1, PPM1L, NUDT9, YIPF1, NECAP1, DNAJC1, GXYLT1, WASL, UFL1, HABP2, RP11-134F2.8, TNIK,
PSMD12, RP11-350D17.3, RAB15, P4HB, GATA4, EDEM1, DTX4, MARS1, RP13-15M17.1, TPST1, TMBIM6, MYO5B, SLC35D2, PKIB, ZNF204P, LYSMD4, RPN2, XKRX, KDSR, HEPH, NDFIP2, PLIN2, ABHD13, SLC1A4, IDI1,
PCDHA11, ESRP1, CAMSAP3, RUFY3, RPS6KA3, SMIM10L2A, ZNF195, S100A14, HNRNPA1P27, PAPOLA, NECTIN2, ODR4, HKDC1, SSR1, MTRR, PAIP1, ACSL4, SLC7A2, FMOD, IDE, DCAF12L1, OSBP, SLC1A1, CCNC, CRB3,
KIF5C, CLDN1, MOSPD1, TMED7, CDH1, FOXA3, OSGIN2, PRKCE, SEL1L, TIPRL, A2M, APOB, PANK3, PLEKHH1, AKIRIN1, PDHX, TMEM123, STT3B, NDUFAF7, SEH1L, MORF4L2, STEAP1, CRIP3, ZNF155, P2RY4,
SRRD, RAB27A, ATP2A2, CHAC1, SLC35B1, HM13, TRPV6, HERPUD1, FNDC4, APOA4, RWDD2A, DNAJB9, PARM1, PLXNC1, EXT1, PIGH, ITLN2, FYRD1, MPC1, SLC35A2, SQLE, MIER3, VIL1, TARS1, STBD1,
MST1, HAVCR1, TACR3, TRMT11, JADE3, HOOK1, SMARCA1, SLC25A33, TFCP2L1, IL6ST, ZNG1E, MIS12, HACD2, TRAM1, SPAG1, SSXP10, SLC29A2, KPNA1, MICU2, CALR, PIWIL2, VNN3P, IP6K3, PDHB, PPP2R5A
